Zfp708 (zinc finger protein 708)
Mus musculus, TransmiR v3, ChIP-seq

Level 1: binding at a predicted promoter (2):
- mmu-mir-101c
- mmu-mir-6236
